Organism: Homo sapiens
Source: DisGeNET, all sources
Class: Disease or Syndrome

Score 0.1 to 0.3 (1):
- TP53 (tumor protein p53)

Score below 0.1, mostly text-mined (70):
SMUG1, EGFR, ERBB2, KRAS, CCND1, POMC, RET, SMR3B, PTP4A3, ALK, KLK3, CEACAM1, BLM, BRCA1, BRAF, BRCA2, CD44, CDKN2A, ESR1, FGF3, FN1, FOLH1, GRPR, HMGB1, FOXA1,
IFI27, KIT, KRT19, LCK, SMAD4, MCC, MGMT, ABCC1, SERPINE1, ABCB1, PLAG1, PROS1, PSMD9, ROS1, RPN2, S100A6, S100B, CCL5, SST, STAT3, TACR3, TYRP1, UROD, VIM, CXCR4,
AKR1C3, ABCC3, ADAM9, PROM1, NPEPPS, ZNRD2, POSTN, DCTN6, TBC1D9, EML4, PSAT1, TMED7, INTS2, MARCKSL1, WLS, TICAM2, MIR221, TMED7-TICAM2, H3P23, H3P10

Disease: Primary Lesion
UMLS: C1402294
